Organism: Homo sapiens
Source: miEAA, NPInter mature

microRNAs (54):
- hsa-miR-130a-3p
- hsa-miR-132-3p
- hsa-miR-135b-5p
- hsa-miR-146a-3p
- hsa-miR-146b-5p
- hsa-miR-149-3p
- hsa-miR-181b-3p
- hsa-miR-192-3p
- hsa-miR-193b-3p
- hsa-miR-215-5p
- hsa-miR-216a-3p
- hsa-miR-223-3p
- hsa-miR-23a-3p
- hsa-miR-23b-3p
- hsa-miR-23c
- hsa-miR-298
- hsa-miR-29a-5p
- hsa-miR-29b-2-5p
- hsa-miR-3064-3p
- hsa-miR-3142
- hsa-miR-330-3p
- hsa-miR-34a-3p
- hsa-miR-3681-3p
- hsa-miR-369-3p
- hsa-miR-370-3p
- hsa-miR-374a-3p
- hsa-miR-376a-3p
- hsa-miR-376b-3p
- hsa-miR-378a-5p
- hsa-miR-378b
- hsa-miR-378c
- hsa-miR-378d
- hsa-miR-378e
- hsa-miR-378f
- hsa-miR-378h
- hsa-miR-378i
- hsa-miR-410-3p
- hsa-miR-421
- hsa-miR-422a
- hsa-miR-4262
- hsa-miR-485-3p
- hsa-miR-499a-3p
- hsa-miR-548l
- hsa-miR-548n
- hsa-miR-548p
- hsa-miR-548v
- hsa-miR-551b-3p
- hsa-miR-577
- hsa-miR-590-3p
- hsa-miR-600
- hsa-miR-633
- hsa-miR-6504-3p
- hsa-miR-670-5p
- hsa-miR-935

microRNA set: PLSCR1
